negative regulation of forebrain neuron differentiation
Bos taurus, Gene Ontology annotations

Any process that stops, prevents or reduces the frequency, rate or extent of forebrain neuron differentiation.

Identifier: GO:2000978
Parent terms: is a negative regulation of neuron differentiation; is a regulation of forebrain neuron differentiation
Regulates: negatively regulates forebrain neuron differentiation
Aspect: biological process
Evidence codes: ISS sequence or structural similarity

Genes annotated directly (1):
- HES1 (hes family bHLH transcription factor 1): involved in, ISS
